Organism: Homo sapiens
Source: Probes & Drugs

Targets (5):
- ADRA1A (adrenoceptor alpha 1A): cellular pActivity 4.7
- TBXA2R (thromboxane A2 receptor): cellular pActivity 4.93
- CHRM1 (cholinergic receptor muscarinic 1): cellular pActivity 4.73
- PTGS1 (prostaglandin-endoperoxide synthase 1): biochemical pActivity 5.5
- TOP2A (DNA topoisomerase II alpha): inhibitor; drug target

Compound: AMRUBICIN
